PC(20:3(5Z,8Z,11Z)/20:0)
Homo sapiens, Harmonizome dataset HMDB Metabolites of Enzymes

Link: http://www.hmdb.ca/metabolites/HMDB08373
Set type: metabolite
Association: protein-metabolite associations by manual literature curation
Measurement: association by literature curation

Genes (77):
ABCB4, APOA5, ARFGAP1, ATP10A, ATP10B, ATP10D, ATP11A, ATP11B, ATP11C, ATP8A1, ATP8A2, ATP8B1, ATP8B2, ATP8B3, ATP8B4, ATP9A, BDH1, CEPT1, CHKA, CHPT1, CLC, LCAT, LPCAT1, LPCAT2, LPCAT3,
LRAT, LYPLA1, LYPLA2, MOGAT2, PCTP, PCYT1A, PCYT1B, PEBP1, PEBP4, PEMT, PITPNA, PITPNB, PITPNM1, PITPNM2, PITPNM3, PLA2G10, PLA2G12A, PLA2G12B, PLA2G15, PLA2G1B, PLA2G2A, PLA2G2C, PLA2G2D, PLA2G2E, PLA2G2F,
PLA2G3, PLA2G4A, PLA2G4B, PLA2G4C, PLA2G4D, PLA2G4E, PLA2G4F, PLA2G5, PLA2G6, PLB1, PLCD3, PLD1, PLD2, PLD3, PLD4, PLD6, PLSCR1, PLSCR2, PLSCR3, PLSCR4, PLSCR5, PLTP, PNPLA6, PTDSS1, SCGB1A1,
SGMS1, SGMS2
